Organism: Homo sapiens
Source: Harmonizome dataset HMDB Metabolites of Enzymes
Set type: metabolite
Association: protein-metabolite associations by manual literature curation
Measurement: association by literature curation

Genes (7):
- NUDT12 (nudix hydrolase 12)
- NMNAT2 (nicotinamide nucleotide adenylyltransferase 2)
- ENPP3 (ectonucleotide pyrophosphatase/phosphodiesterase 3)
- NADSYN1 (NAD synthetase 1)
- NMNAT1 (nicotinamide nucleotide adenylyltransferase 1)
- NMNAT3 (nicotinamide nucleotide adenylyltransferase 3)
- ENPP1 (ectonucleotide pyrophosphatase/phosphodiesterase 1)

Gene set: Nicotinic acid adenine dinucleotide
Link: http://www.hmdb.ca/metabolites/HMDB01179
